# muscle cell of ventral acute muscle 1

Organism: Drosophila melanogaster
Source: Alliance of Genome Resources curated wild-type expression

Any muscle cell (FBbt:00005074) that is part of some ventral acute muscle 1 (FBbt:00059141).

Genes expressed here (2):
- Poxm (Pox meso): (embryonic stage 16, in situ reporter) PMID:17942482
- sd (scalloped): (embryonic stage 16, immunohistochemistry) PMID:23389965

Further genes annotated to more specific terms (5):
- Ptx1 (Ptx1)
- mtSSB (mitochondrial single stranded DNA-binding protein)
- nau (nautilus)
- htl (heartless)
- bon (bonus)

Identifier: FBbt:00110253
Synonyms: VA1 muscle cell
Parent terms: is a ventral acute muscle cell; part of ventral acute muscle 1
Child terms with annotated genes: muscle cell of A1-7 ventral acute muscle 1 (4); muscle cell of abdominal 8 ventral acute muscle 1 (1)
